# integrin binding

Organism: Candida tropicalis MYA-3404
Source: Gene Ontology annotations
Aspect: molecular function
Evidence codes: IEA electronic annotation

Binding to an integrin.

Genes annotated directly (1):
- PRA1 (Pra1p): enables, IEA

Identifier: GO:0005178
Parent terms: is a signaling receptor binding; is a protein-containing complex binding; is a cell adhesion molecule binding
